# normal gamma-tubulin complex localization to mitotic spindle pole body

Organism: Schizosaccharomyces pombe
Source: PomBase single-locus phenotype annotations

A cell phenotype observed in the vegetative growth phase of the life cycle in which localization of the gamma-tubulin complex to the spindle pole body is normal (i.e. indistinguishable from wild type).

Genes whose perturbation gives this phenotype (1):
- pcp1 (gamma tubulin complex linker, pericentrin/kendrin Pcp1): pcp1-18 (amino_acid_mutation, Not assayed or wild type, cell growth assay) PMID:19942852

Identifier: FYPO:0006594
Synonyms: normal gamma-tubulin complex localisation to mitotic spindle pole body; normal gamma-tubulin complex localization to mitotic SPB; normal gamma-tubulin complex localization to mitotic spindle pole body during vegetative growth
Parent terms: is a normal protein localization during vegetative growth
